microRNA set: negative regulation of smooth muscle cell differentiation
Species: Homo sapiens
Database: miEAA, miRPathDB GO Biological process mature

microRNAs (4):
- hsa-miR-140-5p
- hsa-miR-184
- hsa-miR-200a-3p
- hsa-miR-29b-3p
